neuron maturation
Sus scrofa, Gene Ontology annotations

A developmental process, independent of morphogenetic (shape) change, that is required for a neuron to attain its fully functional state.

Identifier: GO:0042551
Parent terms: is a cell maturation; part of neuron development
Child terms with annotated genes: neuron remodeling (9); neuronal ion channel clustering (5)
Aspect: biological process
Evidence codes: IBA biological aspect of ancestor; IEA electronic annotation; ISS sequence or structural similarity

Genes annotated directly (5):
- B4GALT5 (beta-1,4-galactosyltransferase 5): involved in, ISS; IEA
- B4GALT6 (beta-1,4-galactosyltransferase 6): involved in, IEA
- LGI4 (leucine rich repeat LGI family member 4): involved in, IBA
- SMIM45 (small integral membrane protein 45): involved in, IEA
- SRRM4 (serine/arginine repetitive matrix 4): involved in, IBA

Further genes annotated to more specific terms (14):
- ADGRB3 (adhesion G protein-coupled receptor B3)
- ANKS1A (ankyrin repeat and sterile alpha motif domain containing 1A)
- APP (amyloid beta precursor protein)
- C1QA (complement C1q A chain)
- C3 (complement C3)
- CNTN2 (contactin 2)
- DLG2 (discs large MAGUK scaffold protein 2)
- EDNRA (endothelin receptor type A)
- EPHA8 (EPH receptor A8)
- NRCAM (neuronal cell adhesion molecule)
- RND1 (Rho family GTPase 1)
- SCARF1 (scavenger receptor class F member 1)
- SCLT1 (sodium channel and clathrin linker 1)
- SPTBN4 (spectrin beta, non-erythrocytic 4)
